# positive regulation of B cell apoptotic process

Organism: Bos taurus
Source: Gene Ontology annotations
Aspect: biological process
Evidence codes: ISS sequence or structural similarity

Any process that activates or increases the frequency, rate, or extent of B cell apoptotic process.

Genes annotated directly (1):
- IL10 (interleukin 10): involved in, ISS

Identifier: GO:0002904
Synonyms: up regulation of B cell apoptosis; up-regulation of B cell apoptosis; upregulation of B cell apoptosis
Parent terms: is a regulation of B cell apoptotic process; is a positive regulation of lymphocyte apoptotic process
Regulates: positively regulates B cell apoptotic process
